Charcot-Marie-Tooth disease type 1J
Homo sapiens, Orphanet rare diseases and associated genes

Identifier: ORPHA:730332
Parent terms: is a Charcot-Marie-Tooth disease type 1

Associated genes (1):
- ITPR3 (inositol 1,4,5-trisphosphate receptor type 3): disease-causing germline mutation(s), PMID:38938188 PMID:32949214 PMID:39270020
